adult digestive system
Drosophila melanogaster, Alliance of Genome Resources curated wild-type expression

Digestive system of the adult, comprising the alimentary canal, mouthparts, labellar glands, salivary glands and Malpighian tubules (Miller, 1950). The adult alimentary canal and salivary glands arise anew from precursors during metamorphosis (Bodenstein, 1950). The adult Malpighian tubules are remodeled from those of the larva (Bodenstein, 1950).

Identifier: FBbt:00003123
Parent terms: is a digestive system; part of adult
Child terms with annotated genes: adult salivary gland (19); adult alimentary canal (241)

Genes expressed here (12):
- nrv1 (nervana 1): (adult stage, protein expression) PMID:9648860
- CabP23: (adult stage, protein expression) PMID:2123095
- Mhc (Myosin heavy chain): (adult stage, in situ reporter) PMID:18691185
- lncRNA:roX2 (long non-coding RNA on the X 2): (adult stage, RNA in situ) PMID:9038337
- cry (cryptochrome): (adult stage, northern) PMID:10233998
- lncRNA:roX1 (long non-coding RNA on the X 1): (adult stage, RNA in situ) PMID:9038336; (adult stage, RNA in situ) PMID:9038337
- Gyc76C (Guanylyl cyclase at 76C): (adult stage, northern) PMID:7759483
- Rcd-1 (Required for cell differentiation 1): (adult stage, in situ reporter) PMID:22543869
- Btk (Bruton tyrosine kinase): (pupal stage, RNA in situ) PMID:2129225; (prepupal stage, RNA in situ) PMID:2129225
- Syb (Synaptobrevin): (adult stage, RNA in situ) PMID:8406010
- Galphaq (G protein alpha subunit q): (adult stage, in situ reporter) PMID:8524786
- Sod1 (Superoxide dismutase 1): (adult stage, immunohistochemistry) PMID:15019982; (P-stage, immunohistochemistry) PMID:15019982

Further genes annotated to more specific terms (242):
18w, Adh, alphaTub84B, Amy-d, Amy-p, apolpp, Apoltp, Appl, arm, AstA, AstA-R2, AstC, ATP7, bbg, betaTry, BHD, bib, Bsg, bun, Burs, byn, cad, CalpA, CCHa1, CCHa2,
CecA1, CG12773, CG6484, ChAT, coil, CrebA, ct, Cyp301a1, Cyt-b5, da, Dad, daw, Ddc, Delta, Desi, Dh31, Dh31-R, Dh44-R2, dind, dlg1, dnc, dpp, DptA, Dpy-30L1, drd,
Dref, dsx, dve, e, E(spl)mbeta-HLH, Eaat2, ebd1, EcR, Egfr, EMC1, EMC3, esg, eve, Fer1HCH, Fer2LCH, Fer3HCH, Fmr1, Fuca, GATAe, Gdap1, Gr22b, Gr22c, Gr22e, Gr23a, Gr28a,
Gr28b, Gr2a, Gr32a, Gr43a, Gr47a, Gr57a, Gr64d, Gr64f, Gr66a, Gr93d, H, Herc4, Hey, Hmgcr, Hmu, how, hry, IA-2, IBIN, Ilp3, Ilp7, InR, insc, Ir11a, Ir25a,
Ir7a, kcc, klu, Krn, lab, lambdaTry, lectin-37Da, lectin-37Db, Lgr3, Lgr4, lin-28, List, Lk, Lkr, lncRNA:CR46040, lncRNA:sphinx, Lnk, Lpin, LysB, LysC, LysD, LysE, LysP, Mco1, Mcr,
mesh, mew, mex1, mfrn, Mip, mir-314, mir-8, mir-958, mir-ban, mira, Ms, msl-2, MsR1, MsR2, MsrA, mthl10, mts, Mvl, Myo31DF, mys, Ncc69, Nha1, Nha2, Nhe1, Nhe2,
ninaD, nonA, norpA, NPF, NPFR, nub, Obp19c, Obp19d, Obp56b, Obp56e, Oct-TyrR, Octbeta2R, Octbeta3R, Orcokinin, otp, p38b, Pdf, Pdfr, Pebp1, per, PGRP-LA, PGRP-LB, ph-p, Phb1, Phb2,
pHCl-1, pHCl-2, Poxn, Pp2A-29B, Ppn, PRAS40, pros, ptc, Pvf2, Pvr, Ret, rk, rl, RtGEF, RYa, sage, sbr, SecCl, sesB, SLC5A11, sNPF, sNPF-R, Sox21a, spi, SREBP,
Ssk, Stat92E, Su(H), subdued, Sxl, Tab2, Tdc2, Tep1, Tep2, Tep3, Tep4, Thor, tim, Tk, TkR86C, TkR99D, Tmc, to, tobi, TrpA1, Tsp2A, ttk, TyrR, TyrRII, upd1,
upd3, usp, Vha100-1, Vha100-2, Vha16-1, Vha26, Vha44, Vha55, VhaAC39-1, VhaAC45, vnd, vvl, wg, yin, Zasp52, Zasp66, zfh2
